Hydromorphone Action Pathway
Rattus norvegicus, PathWhiz, Enrichment Map gene sets

Identifier: PW000416
Note: members projected from human orthologs

Genes (27):
Adra1a, Atp1a1, Atp1a2, Atp1a3, Atp1a4, Atp1b1, Atp1b2, Atp1b3, Cacna1a, Cacna2d2, Cacnb1, Chrna4, Chrnb2, Drd1, Fxyd2, Grin1, Grin2a, Htr1a, Kcnd2, Oprm1, Pcsk2, Pomc, Scn10a, Scn1b, Slc6a2,
Slc6a3, Slc6a4
